HCC38
Homo sapiens, Harmonizome dataset CCLE Cell Line Gene Mutation Profiles

Set type: cell line
Association: gene-cell line associations by mutation of gene in cell line
Measurement: gene mutation by hybrid capture sequencing

Genes (75):
ADAM17, ADAM28, ADAM32, ADAMTS19, ADGRG4, AKAP6, AKAP9, ALDH7A1, ALPK1, ALPK2, ALS2, ASPH, ATP10A, BCR, BRD4, BRIP1, CACNB2, CDK11B, CLTCL1, CNTN5, CREB3L2, DNAH8, EIF4E, EPHA6, FLI1,
FN1, FOXO3, GRIA3, GUCY2C, HNF1A, HOXD10, IKBKB, ILK, KAT6A, KAT6B, KLK7, KMT2C, LMTK2, MAF, MAMDC4, MAML3, MAP3K1, MAP3K14, MMP8, MTUS2, MYO3A, NCAM1, NCOA3, NEK3, NPR1,
NR1H2, NRK, P2RX7, PAX3, PDGFRB, PIK3C2G, PIK3CA, PRKAA1, PRKD3, PRKDC, PRKG1, REM1, SORL1, STK31, TENM1, TGFB2, THBS3, TMEM123, TOP1, TP53, TRIP11, TRPS1, TTN, VEGFC, WEE1
